# body wall

Organism: Caenorhabditis elegans
Source: WormBase anatomy annotations
Further genes annotated only to more specific terms: 463

exterior tube of two concentric tubes that make up the body, includes the epidermal cells and the attached neurons and muscles.

Genes expressed here: WBPaper00041419 (19):
- aly-2 (Chromatin target of PRMT1 protein C-terminal domain-containing protein)
- atn-1 (Alpha-actinin, sarcomeric)
- C29A12.1 (uncharacterized protein)
- ceh-38 (Homeobox protein ceh-38;One cut domain family member)
- dpl-1 (Transcription factor dpl-1)
- egl-27 (Egg-laying defective protein 27;GATA-type domain-containing protein)
- F16B12.6 (DUF7747 domain-containing protein)
- ham-1 (Stork-head box protein ham-1)
- hrpc-1 (RRM domain-containing protein)
- K12H6.12 (C2H2-type domain-containing protein)
- let-418 (Protein let-418)
- lin-15B (Protein lin-15B)
- mef-2 (MEF2 transcription factor homolog)
- mml-1 (BHLH domain-containing protein;Protein WBSCR14 homolog)
- nhr-11 (NR LBD domain-containing protein;Nuclear hormone receptor family member nhr-11)
- nhr-245 (Nuclear receptor domain-containing protein)
- nhr-28 (Nuclear hormone receptor family member nhr-28)
- sea-2 (Signal element on autosome protein 2)
- W03F9.2 (C2H2-type domain-containing protein)

Identifier: WBbt:0005742
Parent terms: is a body region
Child terms with annotated genes: body wall muscle quadrant (464)
